Relations of Homo sapiens CD70 in curated interaction databases, through Pathway Commons

CD70 interacts with AARS2 (IntAct/BioGRID) [PMID 28514442, 33961781]; ADCY6 (IntAct/BioGRID) [PMID 28514442, 33961781]; AGPAT5 (IntAct/BioGRID) [PMID 28514442, 33961781]; AHCTF1 (BioGRID) [PMID 33961781]; ATL3 (IntAct/BioGRID) [PMID 28514442, 33961781]; ATM (IntAct/BioGRID) [PMID 28514442, 33961781]; ATR (BioGRID) [PMID 33961781]; ATRIP (IntAct/BioGRID) [PMID 28514442, 33961781]; ATXN10 (BioGRID) [PMID 33961781]; B3GAT3 (BioGRID) [PMID 33961781]; BRAT1 (BioGRID) [PMID 33961781]; BTAF1 (BioGRID) [PMID 33961781]; CD27 (IntAct/BioGRID/HPRD) [PMID 8120384, 21917027, 26186194, 28514442, 33961781]; CHPT1 (IntAct/BioGRID) [PMID 28514442, 33961781]; CIAO1 (BioGRID) [PMID 33961781]; CKAP5 (BioGRID) [PMID 33961781]; CMTM6 (BioGRID) [PMID 33961781]; COQ5 (BioGRID) [PMID 33961781]; COQ8B (IntAct/BioGRID) [PMID 28514442, 33961781]; CSE1L (BioGRID) [PMID 33961781]; CSGALNACT2 (BioGRID) [PMID 33961781]; CYP2S1 (BioGRID) [PMID 33961781]; DAG1 (BioGRID) [PMID 33961781]; DCUN1D5 (IntAct/BioGRID) [PMID 28514442]; DEPDC1 (IntAct/BioGRID) [PMID 28514442, 33961781].
CD70 interacts with DHRS7B (BioGRID) [PMID 33961781]; DNAAF5 (BioGRID) [PMID 33961781]; DNM1 (BioGRID) [PMID 33961781]; DNM2 (BioGRID) [PMID 33961781]; DPY19L1 (BioGRID) [PMID 33961781]; DYM (IntAct/BioGRID) [PMID 28514442, 33961781]; EDEM3 (BioGRID) [PMID 33961781]; EIF2B2 (BioGRID) [PMID 33961781]; EIF2B3 (IntAct/BioGRID) [PMID 28514442, 33961781]; EIF2B4 (BioGRID) [PMID 33961781]; EIF2B5 (BioGRID) [PMID 33961781]; ELAVL1 (BioGRID) [PMID 19322201]; ELOVL4 (IntAct/BioGRID) [PMID 32296183]; EXOC2 (BioGRID) [PMID 33961781]; EXOC5 (BioGRID) [PMID 33961781]; EXOC6 (IntAct/BioGRID) [PMID 28514442, 33961781]; EXOC7 (BioGRID) [PMID 33961781]; EXTL3 (BioGRID) [PMID 33961781]; FANCD2 (BioGRID) [PMID 33961781]; FANCG (IntAct/BioGRID) [PMID 28514442, 33961781]; FASTKD1 (BioGRID) [PMID 33961781]; GALNT1 (BioGRID) [PMID 33961781]; GBF1 (BioGRID) [PMID 33961781]; GEMIN4 (BioGRID) [PMID 33961781]; GGCX (BioGRID) [PMID 33961781].
CD70 interacts with GK (IntAct/BioGRID) [PMID 28514442, 33961781]; GLMN (IntAct/BioGRID) [PMID 28514442, 33961781]; GNL3L (IntAct/BioGRID) [PMID 28514442, 33961781]; GPAT4 (BioGRID) [PMID 33961781]; GPRC5B (IntAct/BioGRID) [PMID 28514442, 33961781]; GSDME (BioGRID) [PMID 33961781]; GXYLT2 (IntAct/BioGRID) [PMID 28514442]; HEATR1 (BioGRID) [PMID 33961781]; HEATR3 (IntAct/BioGRID) [PMID 28514442, 33961781]; HERC5 (BioGRID) [PMID 33961781]; HIP1R (IntAct/BioGRID) [PMID 28514442, 33961781]; HNRNPH1 (BioGRID) [PMID 26760575]; HUS1 (IntAct/BioGRID) [PMID 28514442, 33961781]; IFI30 (BioGRID) [PMID 33961781]; IFRD1 (IntAct/BioGRID) [PMID 28514442, 33961781]; INTS1 (BioGRID) [PMID 33961781]; INTS2 (IntAct/BioGRID) [PMID 28514442, 33961781]; INTS3 (IntAct/BioGRID) [PMID 28514442, 33961781]; INTS4 (IntAct/BioGRID) [PMID 28514442, 33961781]; INTS5 (IntAct/BioGRID) [PMID 28514442, 33961781]; IPO11 (IntAct/BioGRID) [PMID 28514442, 33961781]; ITFG1 (BioGRID) [PMID 33961781]; KDM8 (IntAct/BioGRID) [PMID 28514442, 33961781]; KIR2DL4 (BioGRID) [PMID 33961781]; LRBA (BioGRID) [PMID 33961781].
CD70 interacts with LRFN1 (BioGRID) [PMID 33961781]; MAP2K2 (IntAct/BioGRID) [PMID 28514442, 33961781]; MAP2K3 (IntAct/BioGRID) [PMID 28514442, 33961781]; MDN1 (IntAct/BioGRID) [PMID 28514442, 33961781]; METTL13 (BioGRID) [PMID 33961781]; METTL15 (IntAct/BioGRID) [PMID 28514442, 33961781]; METTL9 (BioGRID) [PMID 33961781]; MIGA1 (IntAct/BioGRID) [PMID 28514442, 33961781]; MINPP1 (BioGRID) [PMID 33961781]; MMS19 (BioGRID) [PMID 33961781]; NARS2 (IntAct/BioGRID) [PMID 28514442, 33961781]; NCDN (BioGRID) [PMID 33961781]; NOL11 (IntAct/BioGRID) [PMID 28514442, 33961781]; NOP9 (IntAct/BioGRID) [PMID 28514442, 33961781]; NPC1 (BioGRID) [PMID 33144569]; NR2C2 (IntAct/BioGRID) [PMID 28514442, 33961781]; NR2F1 (IntAct/BioGRID) [PMID 28514442, 33961781]; NR2F2 (IntAct/BioGRID) [PMID 28514442, 33961781]; NUP107 (IntAct/BioGRID) [PMID 28514442]; NUP133 (BioGRID) [PMID 33961781]; NUP160 (IntAct/BioGRID) [PMID 28514442, 33961781]; NUP205 (BioGRID) [PMID 33961781]; NUP85 (IntAct/BioGRID) [PMID 28514442, 33961781]; NUP98 (IntAct/BioGRID) [PMID 28514442, 33961781]; ORC5 (IntAct/BioGRID) [PMID 28514442, 33961781].
CD70 interacts with PCDH1 (BioGRID) [PMID 33961781]; PDS5A (IntAct/BioGRID) [PMID 28514442, 33961781]; PDS5B (IntAct/BioGRID) [PMID 28514442, 33961781]; PDXDC1 (IntAct/BioGRID) [PMID 28514442, 33961781]; PGM3 (BioGRID) [PMID 33961781]; PIGG (BioGRID) [PMID 33961781]; PLAA (IntAct/BioGRID) [PMID 28514442, 33961781]; PPTC7 (IntAct/BioGRID) [PMID 28514442, 33961781]; PTDSS2 (BioGRID) [PMID 33961781]; RANBP6 (IntAct/BioGRID) [PMID 28514442, 33961781]; RBFA (IntAct/BioGRID) [PMID 28514442, 33961781]; RNF4 (BioGRID) [PMID 29180619]; RUFY1 (IntAct/BioGRID) [PMID 28514442, 33961781]; RUFY2 (IntAct/BioGRID) [PMID 28514442, 33961781]; SAAL1 (BioGRID) [PMID 33961781]; SACM1L (BioGRID) [PMID 33961781]; SCAMP1 (IntAct/BioGRID) [PMID 28514442, 33961781]; SEC14L1 (IntAct/BioGRID) [PMID 28514442, 33961781]; SGPL1 (BioGRID) [PMID 33961781]; SLC15A4 (IntAct) [PMID 32433612]; SLC30A5 (IntAct/BioGRID) [PMID 28514442, 33961781]; SLC30A9 (BioGRID) [PMID 33961781]; SLC31A1 (IntAct/BioGRID) [PMID 28514442, 33961781]; SLC39A7 (BioGRID) [PMID 33961781]; SLC7A1 (BioGRID) [PMID 33961781].
CD70 interacts with SORT1 (BioGRID) [PMID 33961781]; SPPL2B (IntAct/BioGRID) [PMID 28514442, 33961781]; STAG2 (IntAct/BioGRID) [PMID 28514442, 33961781]; TAMM41 (IntAct/BioGRID) [PMID 28514442, 33961781]; TBC1D20 (IntAct/BioGRID) [PMID 28514442, 33961781]; TBC1D8 (BioGRID) [PMID 33961781]; TBRG4 (IntAct/BioGRID) [PMID 28514442, 33961781]; TEX264 (BioGRID) [PMID 33961781]; TFB2M (IntAct/BioGRID) [PMID 28514442, 33961781]; TGOLN2 (BioGRID) [PMID 35696571]; THADA (BioGRID) [PMID 33961781]; TIMELESS (IntAct/BioGRID) [PMID 28514442, 33961781]; TMED5 (BioGRID) [PMID 33961781]; TMEM160 (BioGRID) [PMID 33961781]; TMEM30A (BioGRID) [PMID 33961781]; TMEM67 (BioGRID) [PMID 33961781]; TNFAIP2 (BioGRID) [PMID 33961781]; TNFRSF10A (BioGRID) [PMID 33961781]; TNFRSF13B (IntAct/BioGRID) [PMID 28514442, 33961781]; TNFRSF17 (IntAct/BioGRID) [PMID 28514442, 33961781]; TNFSF9 (BioGRID) [PMID 33961781]; TNPO2 (BioGRID) [PMID 33961781]; TNPO3 (IntAct/BioGRID) [PMID 28514442, 33961781]; TTI1 (IntAct/BioGRID) [PMID 28514442, 33961781]; TTYH3 (IntAct/BioGRID) [PMID 28514442, 33961781].
CD70 interacts with TUBB8 (IntAct/BioGRID) [PMID 28514442, 33961781]; TUBGCP3 (BioGRID) [PMID 33961781]; UBE3C (BioGRID) [PMID 33961781]; UBE4A (IntAct/BioGRID) [PMID 28514442, 33961781]; UCKL1 (IntAct/BioGRID) [PMID 28514442, 33961781]; USP22 (IntAct/BioGRID) [PMID 28514442, 33961781]; UTP20 (IntAct/BioGRID) [PMID 28514442, 33961781]; VMP1 (BioGRID) [PMID 33961781]; WASHC5 (BioGRID) [PMID 33961781]; XPO4 (IntAct/BioGRID) [PMID 28514442, 33961781]; XPO5 (BioGRID) [PMID 33961781]; XPO7 (IntAct/BioGRID) [PMID 28514442, 33961781]; XPOT (BioGRID) [PMID 33961781]; ZDHHC23 (BioGRID) [PMID 33961781].